Kinase: PIK3R4 (phosphoinositide-3-kinase regulatory subunit 4)
Species: Homo sapiens
Database: KEA3, STRING.bind library
Content: physical partners from STRING

Interacting proteins (49):
- A1BG-AS1 (A1BG antisense RNA 1)
- AMBRA1 (autophagy and beclin 1 regulator 1)
- ATG14 (autophagy related 14)
- ATR (ATR checkpoint kinase)
- BECN1 (beclin 1)
- BOLA2 (bolA family member 2)
- BOLA2B (bolA family member 2B)
- DYNLL1 (dynein light chain LC8-type 1)
- DYNLL2 (dynein light chain LC8-type 2)
- FIG4 (FIG4 phosphoinositide 5-phosphatase)
- GNAI1 (G protein subunit alpha i1)
- GNAI2 (G protein subunit alpha i2)
- GNAI3 (G protein subunit alpha i3)
- GNAO1 (G protein subunit alpha o1)
- GNAT1 (G protein subunit alpha transducin 1)
- GNAT2 (G protein subunit alpha transducin 2)
- GNAT3 (G protein subunit alpha transducin 3)
- GOLGA2 (golgin A2)
- MTOR (mechanistic target of rapamycin kinase)
- NRBF2 (nuclear receptor binding factor 2)
- PI4KA (phosphatidylinositol 4-kinase alpha)
- PI4KB (phosphatidylinositol 4-kinase beta)
- PIK3C2A (phosphatidylinositol-4-phosphate 3-kinase catalytic subunit type 2 alpha)
- PIK3C2B (phosphatidylinositol-4-phosphate 3-kinase catalytic subunit type 2 beta)
- PIK3C2G (phosphatidylinositol-4-phosphate 3-kinase catalytic subunit type 2 gamma)
- PIK3C3 (phosphatidylinositol 3-kinase catalytic subunit type 3)
- PIK3CA (phosphatidylinositol-4,5-bisphosphate 3-kinase catalytic subunit alpha)
- PIK3CB (phosphatidylinositol-4,5-bisphosphate 3-kinase catalytic subunit beta)
- PIK3CD (phosphatidylinositol-4,5-bisphosphate 3-kinase catalytic subunit delta)
- PIK3CG (phosphatidylinositol-4,5-bisphosphate 3-kinase catalytic subunit gamma)
- PIK3R1 (phosphoinositide-3-kinase regulatory subunit 1)
- PIK3R2 (phosphoinositide-3-kinase regulatory subunit 2)
- PIK3R3 (phosphoinositide-3-kinase regulatory subunit 3)
- PIK3R5 (phosphoinositide-3-kinase regulatory subunit 5)
- PIK3R6 (phosphoinositide-3-kinase regulatory subunit 6)
- PIKFYVE (phosphoinositide kinase, FYVE-type zinc finger containing)
- PRKDC (protein kinase, DNA-activated, catalytic subunit)
- RAB7A (RAB7A, member RAS oncogene family)
- RAB7B (RAB7B, member RAS oncogene family)
- RPTOR (regulatory associated protein of MTOR complex 1)
- RUBCN (rubicon autophagy regulator)
- SH3PXD2A (SH3 and PX domains 2A)
- SH3PXD2B (SH3 and PX domains 2B)
- SMG1 (SMG1 nonsense mediated mRNA decay associated PI3K related kinase)
- TRRAP (transformation/transcription domain associated protein)
- UVRAG (UV radiation resistance associated)
- VAC14 (VAC14 component of PIKFYVE complex)
- WIPI1 (WD repeat domain, phosphoinositide interacting 1)
- WIPI2 (WD repeat domain, phosphoinositide interacting 2)
